decreased dehydrodolichyl diphosphate synthase activity
Schizosaccharomyces pombe, PomBase single-locus phenotype annotations

A molecular function phenotype in which the observed rate of dehydrodolichyl diphosphate synthase activity is decreased.

Identifier: FYPO:0003609
Synonyms: reduced dehydrodolichyl diphosphate synthase activity
Parent terms: is a decreased catalytic activity; is a abnormal dehydrodolichyl diphosphate synthase activity

Genes whose perturbation gives this phenotype (1):
- nus1 (ditrans,polycis-decaprenylcistransferase): nus1-R255H (amino_acid_mutation, Not assayed or wild type, Enzyme assay data) PMID:25066056
